Organism: Mus musculus
Source: Gene Ontology annotations
Aspect: molecular function
Evidence codes: IDA direct assay; IEA electronic annotation; ISO sequence orthology; TAS traceable author statement

Genes annotated directly (3):
- Pfn1 (profilin 1): enables, TAS PMID:11274401
- Tmsb15b2 (thymosin beta 15b2): enables, IDA PMID:19233202
- Tmsb4x (thymosin, beta 4, X chromosome): enables, IEA; ISO

GO term: actin monomer sequestering activity
Binding to an actin monomer to prevent it from interacting with other partners or to inhibit its localization to the area of the cell or complex where it is active.
Identifier: GO:0003788
Parent terms: is a protein sequestering activity
